GO term: negative regulation of protein sumoylation
Species: Sus scrofa
Database: Gene Ontology annotations
Description: Any process that stops, prevents, or reduces the frequency, rate or extent of the addition of SUMO groups to a protein.
Identifier: GO:0033234
Synonyms: negative regulation of sumoylation
Parent terms: is a regulation of protein sumoylation; is a negative regulation of protein modification by small protein conjugation or removal
Regulates: negatively regulates protein sumoylation
Aspect: biological process
Evidence codes: IBA biological aspect of ancestor; IEA electronic annotation; ISS sequence or structural similarity

Genes annotated directly (2):
- CAPN3 (calpain 3): involved in, ISS
- FSCB (fibrous sheath CABYR binding protein): involved in, IEA; IBA

Genes annotated directly: involved in, IEA (4):
- CTNNB1 (catenin beta 1)
- GNL3L (G protein nucleolar 3 like)
- PIAS3 (protein inhibitor of activated STAT 3)
- RELA (RELA proto-oncogene, NF-kB subunit)
